# chloride transmembrane transport

Organism: Saccharomyces cerevisiae S288C
Source: Gene Ontology annotations
Aspect: biological process
Evidence codes: IBA biological aspect of ancestor; IEA electronic annotation

The process in which chloride is transported across a membrane.

Genes annotated directly (5):
- GEF1 (Gef1p): involved in, IBA
- SUL1 (sulfate permease): involved in, IBA
- SUL2 (sulfate permease): involved in, IBA
- VHC1 (Vhc1p): involved in, IEA
- YCR023C (uncharacterized protein): involved in, IEA

Identifier: GO:1902476
Parent terms: is a chloride transport; is a monoatomic anion transmembrane transport
